GO term: regulation of synapse assembly
Species: Bos taurus
Database: Gene Ontology annotations
Description: Any process that modulates the frequency, rate or extent of synapse assembly, the aggregation, arrangement and bonding together of a set of components to form a synapse.
Identifier: GO:0051963
Synonyms: regulation of synapse biogenesis; regulation of synaptogenesis
Parent terms: is a regulation of synapse organization; is a regulation of cell junction assembly
Regulates: regulates synapse assembly
Child terms with annotated genes: regulation of synaptic assembly at neuromuscular junction (4); negative regulation of synapse assembly (5); positive regulation of synapse assembly (22); regulation of postsynapse assembly (19); regulation of excitatory synapse assembly (13); regulation of presynapse assembly (14); regulation of inhibitory synapse assembly (5)
Aspect: biological process
Evidence codes: IBA biological aspect of ancestor; IEA electronic annotation

Genes annotated directly (1):
- SRGAP2 (SLIT-ROBO Rho GTPase activating protein 2): involved in, IBA; IEA

Genes annotated directly: involved in, IEA (9):
- CRTAC1 (cartilage acidic protein 1)
- EPHB2 (EPH receptor B2)
- GRID2 (glutamate ionotropic receptor delta type subunit 2)
- ICAM5 (intercellular adhesion molecule 5)
- NTN1 (netrin 1)
- OGT (O-linked N-acetylglucosamine (GlcNAc) transferase)
- RAP2A (RAP2A, member of RAS oncogene family)
- SEMA4D (semaphorin 4D)
- SETD5 (SET domain containing 5)

Genes annotated directly: involved in, IBA (8):
- CCDC141 (coiled-coil domain containing 141)
- SRGAP1 (SLIT-ROBO Rho GTPase activating protein 1)
- OPCML (opioid binding protein/cell adhesion molecule like)
- IGLON5 (IgLON family member 5)
- SRGAP3 (SLIT-ROBO Rho GTPase activating protein 3)
- NEGR1 (neuronal growth regulator 1)
- SDC2 (syndecan 2)
- NTM (neurotrimin)

Further genes annotated to more specific terms (60):
ARHGEF15 ASIC2 CARMIL3 CASKIN1 CBLN1 CLSTN3 CRMP1 CUX2 CYFIP2 DCX DLG5 DOCK10 EFNA5 EIF4G1 EPHA7 EPHB1 GHRL GNA13 GPC4 HTR4 IL1RAP IL1RAPL2 LHFPL4 LIN7A LIN7B
LIN7C LOC112445824 LRFN4 LRFN5 LRP4 LRRC4B LRRTM3 MAP1B MARK1 MDGA1 NAE1 NECTIN3 NTNG2 PDZD11 PPP1R9B PRICKLE1 PTK2B PTPN13 PTPRS RAC1 RTN4 S1PR2 SEMA4A SLITRK1 SLITRK2
SLITRK3 SLITRK4 SLITRK5 SLITRK6 SNCA SRPX2 SYNDIG1 UBE3B VSTM5 WNT5A
